Presynaptic function of Kainate receptors
Homo sapiens, Harmonizome dataset Reactome Pathways 2014

Link: http://www.reactome.org/PathwayBrowser/#/R-HSA-500657
Set type: pathway

Genes (21):
GNGT2, GNG8, GNG13, GNG2, PLCB3, GNG10, GNG4, GNGT1, GNG3, GNG11, GNG12, GRIK3, GNG5, PLCB2, GNB1, GNB5, GNG7, PLCB1, GNB3, GNB4, GNB2
